Organism: Homo sapiens
Source: Harmonizome dataset CTD Gene-Chemical Interactions
Set type: chemical
Association: gene-chemical associations by manual literature curation
Measurement: association by literature curation

Genes (13):
MMP9 HPRT1 CYP2E1 CASP9 TP53 NAT2 ATM PARP1 GSTT1 MDM2 EPHX1 FANCD2 CASP3

Gene set: erythritol anhydride
Link: http://ctdbase.org/detail.go?type=chem&acc=C007366
